Gene list: Anarthria Speech Disorder
Species: Homo sapiens
Database: Harmonizome dataset DisGeNET Gene-Disease Associations
Link: https://www.disgenet.org/browser/0/1/0/C0234517
Set type: disease
Association: gene-disease associations curated from genetic association studies
Measurement: genetic association by data aggregation from genome-wide association and other genetic association studies

Genes (11):
- ALDH18A1 (aldehyde dehydrogenase 18 family member A1)
- ALS2 (alsin Rho guanine nucleotide exchange factor ALS2)
- ATP13A2 (ATPase cation transporting 13A2)
- C19orf12 (chromosome 19 open reading frame 12)
- DNAJC6 (DnaJ heat shock protein family (Hsp40) member C6)
- FA2H (fatty acid 2-hydroxylase)
- FTL (ferritin light chain)
- KMT2B (lysine methyltransferase 2B)
- PODXL (podocalyxin like)
- SYNJ1 (synaptojanin 1)
- TBCE (tubulin folding cofactor E)
